cilium movement involved in cell motility
Homo sapiens, Harmonizome dataset GO Biological Process Annotations 2025

Link: http://amigo.geneontology.org/amigo/term/GO:0060294
Set type: biological process
Association: gene-biological process associations from curated gene annotations
Measurement: association by literature curation

Genes (21):
- DNAH17 (dynein axonemal heavy chain 17)
- TEKT4 (tektin 4)
- TEKT1 (tektin 1)
- TEKT5 (tektin 5)
- TEKT3 (tektin 3)
- DNAH11 (dynein axonemal heavy chain 11)
- DRC4 (dynein regulatory complex subunit 4)
- DNAH10 (dynein axonemal heavy chain 10)
- DNAH7 (dynein axonemal heavy chain 7)
- DNAH9 (dynein axonemal heavy chain 9)
- DNAH5 (dynein axonemal heavy chain 5)
- DNAH2 (dynein axonemal heavy chain 2)
- DYNC2H1 (dynein cytoplasmic 2 heavy chain 1)
- RSPH9 (radial spoke head component 9)
- DNAH8 (dynein axonemal heavy chain 8)
- DNAH3 (dynein axonemal heavy chain 3)
- DNAH6 (dynein axonemal heavy chain 6)
- DNAH14 (dynein axonemal heavy chain 14)
- CFAP54 (cilia and flagella associated protein 54)
- TEKT2 (tektin 2)
- DNAI3 (dynein axonemal intermediate chain 3)
